Organism: Homo sapiens
Source: miEAA, miRTarBase mature

microRNAs (62):
- hsa-miR-1250-3p
- hsa-miR-125b-5p
- hsa-miR-1277-5p
- hsa-miR-1470
- hsa-miR-153-5p
- hsa-miR-188-5p
- hsa-miR-190a-3p
- hsa-miR-1915-3p
- hsa-miR-218-1-3p
- hsa-miR-2276-5p
- hsa-miR-25-3p
- hsa-miR-29b-1-5p
- hsa-miR-3145-3p
- hsa-miR-32-5p
- hsa-miR-329-3p
- hsa-miR-331-3p
- hsa-miR-362-3p
- hsa-miR-363-3p
- hsa-miR-3667-3p
- hsa-miR-367-3p
- hsa-miR-369-3p
- hsa-miR-3691-3p
- hsa-miR-3713
- hsa-miR-374a-5p
- hsa-miR-374b-5p
- hsa-miR-3924
- hsa-miR-3941
- hsa-miR-4446-5p
- hsa-miR-4469
- hsa-miR-4649-5p
- hsa-miR-4667-3p
- hsa-miR-4685-5p
- hsa-miR-4719
- hsa-miR-4726-3p
- hsa-miR-5011-5p
- hsa-miR-515-5p
- hsa-miR-519d-5p
- hsa-miR-519e-5p
- hsa-miR-5692b
- hsa-miR-5692c
- hsa-miR-5695
- hsa-miR-581
- hsa-miR-599
- hsa-miR-603
- hsa-miR-642a-5p
- hsa-miR-642b-5p
- hsa-miR-656-3p
- hsa-miR-6729-5p
- hsa-miR-6734-3p
- hsa-miR-6764-5p
- hsa-miR-6808-3p
- hsa-miR-6837-5p
- hsa-miR-6840-3p
- hsa-miR-6844
- hsa-miR-6866-3p
- hsa-miR-6892-3p
- hsa-miR-7113-5p
- hsa-miR-758-3p
- hsa-miR-7973
- hsa-miR-8485
- hsa-miR-92a-3p
- hsa-miR-92b-3p

microRNA set: ZDHHC5
